Gene list: MP_OSTEOSCLEROSIS
Species: Mus musculus
Database: MSigDB 2026.2.Mm, Mammalian Phenotype Ontology
Description: abnormal hardening or eburnation (change in exposed subchondral bone in degenerative joint disease in which bone is converted into a dense substance with a smooth surface) of bone
Exact source: MP:0005422

Members (14):
- Amer1 (APC membrane recruitment 1)
- Ano5 (anoctamin 5)
- Csf1 (colony stimulating factor 1 (macrophage))
- Fam20c (FAM20C, golgi associated secretory pathway kinase)
- Gusb (glucuronidase, beta)
- Hivep3 (human immunodeficiency virus type I enhancer binding protein 3)
- Ids (iduronate 2-sulfatase)
- Itgb3 (integrin beta 3)
- Lrrk1 (leucine-rich repeat kinase 1)
- Ltbp3 (latent transforming growth factor beta binding protein 3)
- Mitf (melanogenesis associated transcription factor)
- Ncor2 (nuclear receptor co-repressor 2)
- Thra (thyroid hormone receptor alpha)
- Tnfrsf11a (tumor necrosis factor receptor superfamily, member 11a, NFKB activator)
